# neural tube defect

Organism: Mus musculus
Source: Rat Genome Database disease ontology annotations
Evidence codes: IAGP association of genotype and phenotype; IDA direct assay; IMP mutant phenotype; ISO sequence orthology

A physical disorder characterized by incomplete closure of the neural tube.

Genes annotated directly (48):
- Folr2 (folate receptor beta): ISO from CTD PMID:11749123
- Por (cytochrome p450 oxidoreductase): IMP PMID:11742006
- Folr1 (folate receptor alpha): ISO from CTD PMID:15800851
- Npy1r (neuropeptide Y receptor Y1): ISO from CTD PMID:17400914
- Cbs (cystathionine beta-synthase): ISO PMID:12649066
- Pard3 (par-3 family cell polarity regulator): ISO from ClinVar PMID:27925688
- Sall4 (spalt like transcription factor 4): IMP PMID:18818376
- Spint2 (serine protease inhibitor, Kunitz type 2): ISO from CTD PMID:24722141
- Zic5 (zinc finger protein of the cerebellum 5): ISO from CTD PMID:15136147
- Mthfd1l (methylenetetrahydrofolate dehydrogenase (NADP+ dependent) 1-like): IAGP from MouseDO; IMP PMID:23267094 | susceptibility, ISO PMID:19777576
- Ski (ski proto-oncogene): ISO from CTD PMID:9284043
- Slc2a2 (solute carrier family 2 (facilitated glucose transporter), member 2): IAGP PMID:17235524
- Nat2 (N-acetyltransferase 2 (arylamine N-acetyltransferase)): ISO from CTD PMID:20641098
- Vangl1 (VANGL planar cell polarity 1): ISO from OMIM; ISO from CTD PMID:17409324; ISO from ClinVar PMID:19319979
- Kdm2b (lysine (K)-specific demethylase 2B): IMP PMID:21220025
- Cyp1a2 (cytochrome P450, family 1, subfamily a, polypeptide 2): ISO from CTD PMID:20641098
- Bhmt (betaine-homocysteine methyltransferase): ISO from CTD PMID:17035141
- Mlf1 (myeloid leukemia factor 1): ISO PMID:15659732
- Zic2 (zinc finger protein of the cerebellum 2): ISO from GAD PMID:15118671; ISO from CTD PMID:15136147
- Mthfr (methylenetetrahydrofolate reductase): IAGP from MouseDO; ISO from CTD PMID:23056169 | susceptibility, ISO PMID:8826441
- Gli3 (GLI-Kruppel family member GLI3): ISO from CTD PMID:16359493
- Gldc (glycine decarboxylase): IMP PMID:25736695
- Ambra1 (autophagy/beclin 1 regulator 1): ISO from ClinVar
- Cited2 (Cbp/p300-interacting transactivator, with Glu/Asp-rich carboxy-terminal domain, 2): IMP PMID:11823447
- Vangl2 (VANGL planar cell polarity 2): IAGP from MouseDO; ISO from OMIM; ISO from CTD PMID:2373757; 1 more
- Npm1 (nucleophosmin 1): ISO PMID:15659732
- Adnp (activity-dependent neuroprotective protein): IDA PMID:15886480
- Pyy (peptide YY): ISO from CTD PMID:17400914
- Scrib (scribbled planar cell polarity): ISO from ClinVar PMID:25741868
- Csf2 (colony stimulating factor 2 (granulocyte-macrophage)): ISO from CTD PMID:17075842
- Kdm5b (lysine demethylase 5B): ISO from ClinVar
- Ghrl (ghrelin): ISO from CTD PMID:17400914
- Ifng (interferon gamma): ISO from CTD PMID:17075842
- Kat2a (K(lysine) acetyltransferase 2A): IAGP PMID:17325035
- Ehmt1 (euchromatic histone methyltransferase 1): ISO from ClinVar PMID:28492532
- Pax3 (paired box 3): IAGP from MouseDO; ISO from CTD PMID:12739027
- Cecr2 (CECR2, histone acetyl-lysine reader): ISO from CTD PMID:15640247
- Prss8 (serine protease 8 (prostasin)): ISO from CTD PMID:24722141
- Arl13b (ADP-ribosylation factor-like 13B): IAGP PMID:17488627
- Lrp6 (low density lipoprotein receptor-related protein 6): IAGP from MouseDO
- Ins2 (insulin II): ISO from CTD PMID:19446573
- Alx3 (aristaless-like homeobox 3): ISO from CTD PMID:20534379
- Mthfd1 (methylenetetrahydrofolate dehydrogenase (NADP+ dependent), methenyltetrahydrofolate cyclohydrolase, formyltetrahydrofolate synthase): ISO from CTD PMID:12384833; ISO PMID:16315005 | susceptibility, ISO PMID:25524527
- Rrm1 (ribonucleotide reductase M1): ISO from CTD PMID:10716750
- Rad9b (RAD9 checkpoint clamp component B): ISO from ClinVar
- T (brachyury, T-box transcription factor T): ISO from CTD; ISO from OMIM; ISO from ClinVar PMID:15449172
- Grhl3 (grainyhead like transcription factor 3): ISO from CTD PMID:6635991
- Fuz (fuzzy planar cell polarity protein): ISO from CTD; ISO from ClinVar PMID:25741868 | susceptibility, ISO from OMIM

Shown not to apply (1):
- Cbs : no association, ISO PMID:12649066

Further genes annotated to more specific terms (127):
Actl6a, Actl6b, Aldh1a2, Alx1, Alx4, Apaf1, Apex1, Arid1b, Ash1l, B9d1, B9d2, Bmp2, Braf, Btd, Camta1, Carm1, Cc2d2a, Ccl2, Cdx2, Cep290, Cep55, Cfl1, Chchd10, Chka, Chrna7,
Col18a1, Col6a5, Cplane1, Crebbp, Cyp26a1, Dlc1, Dnai3, Dnmt3a, Dpf2, Efemp1, Efna5, Erf, Fgfr2, Fkbp8, Flvcr2, Foxp1, Frem1, Fto, Gfap, Gli1, Gli2, Gnb2, Haao, Hdac2, Hecw2,
Itgb1, Kif14, Kif1a, Kmt5b, Larp7, Leo1, Lmo4, Map2k2, Mecp2, Med13l, Megf8, Mks1, Msx2, Mtr, Mtrr, Myo15a, Nadsyn1, Nde1, Nfia, Nkx2-9, Nono, Notch3, Nuak2, Ogt, Pak2,
Pcmt1, Pcsk5, Pcyt1a, Pde6a, Pdgfra, Phip, Pibf1, Pik3ca, Pik3r1, Pon1, Ppm1d, Ptch1, Pten, Ptpn11, Rere, Rlig1, Rnf2, Rpgrip1l, Runx1, Ryr1, Scn1a, Scn2a, Set, Setd2, Slc16a2,
Slc19a1, Slc25a1, Slc2a1, Slc6a3, Sod1, Sod2, Suz12, Syngap1, Szt2, Tctn1, Tctn2, Tmem107, Tmem17, Tmem216, Tmem218, Tmem67, Trim36, Trpv4, Tuba1a, Txn2, Ubr5, Usp9x, Vars2, Wbp11, Wdr81,
Zbtb16, Zfp469

Identifier: DOID:0080074
Synonyms: Acrania; acranias; craniorachischises; Craniorachischisis; developmental neural tube defects; Diastematomyelia
Parent terms: is a physical disorder; is a Nervous System Malformations
Child terms with annotated genes: parietal foramina (3); myelomeningocele (11); anencephaly (16); spina bifida (72); Encephalocele (29); Arnold-Chiari Malformation (26); Folate-Sensitive Neural Tube Defects (4)
